Organism: Arabidopsis thaliana
Source: Plant Cistrome DAP-seq (O'Malley et al. 2016)
Assay: DAP-seq on native, methylated leaf genomic DNA
Peaks: 101
Target rule: peak summit from 1,000 bp upstream to 200 bp downstream of the gene start

Genes with a peak near their start (22):
ABCB17, AT1G17640, AT1G19380, AT2G01010, AT2G01023, AT2G08986, AT2G39980, AT3G41979, AT4G00005, AT4G20100, AT4G31280, AT5G39770, AT5G44090, AT5G55600, AT5G55610, AT5G59990, ATB' GAMMA, CARA, EMB3123, LHT7, RGLG4, TT2

Regulon: WRKY47 binding targets
Family: WRKY
Product: WRKY family transcription factor
GEO sample: GSM1925722
